Organism: Dictyostelium discoideum
Source: Gene Ontology annotations
Aspect: molecular function
Evidence codes: ISS sequence or structural similarity

Genes annotated directly (1):
- nosip (hypothetical protein): enables, ISS

Further genes annotated to more specific terms (5):
DDB_G0275869, DDB_G0287757, limA, limB, paxB

GO term: molecular sequestering activity
Binding to a specific molecule to prevent it from interacting with other partners or to inhibit its localization to the area of the cell or complex where it is active.
Identifier: GO:0140313
Parent terms: is a molecular_function
Child terms with annotated genes: protein sequestering activity (4); metal ion sequestering activity (1)
